# middle frontal gyrus, left, superior bank of gyrus

Organism: Homo sapiens
Source: Harmonizome dataset Allen Brain Atlas Adult Human Brain Tissue Gene Expression Profiles
Set type: tissue
Association: gene-tissue associations by differential expression of gene across tissues
Measurement: gene expression by microarray

High expression (26):
- KRT5 (keratin 5)
- PRAP1 (proline rich acidic protein 1)
- GPR20 (G protein-coupled receptor 20)
- ASGR2 (asialoglycoprotein receptor 2)
- TEX29 (testis expressed 29)
- NAA80 (N-alpha-acetyltransferase 80, NatH catalytic subunit)
- TNFRSF14 (TNF receptor superfamily member 14)
- SMIM24 (small integral membrane protein 24)
- TNNT2 (troponin T2, cardiac type)
- RPAP1 (RNA polymerase II associated protein 1)
- NDUFB8 (NADH:ubiquinone oxidoreductase subunit B8)
- ARL4D (ARF like GTPase 4D)
- TDO2 (tryptophan 2,3-dioxygenase)
- LAMA2 (laminin subunit alpha 2)
- SATB2-AS1 (SATB2 antisense RNA 1)
- PIP4K2C (phosphatidylinositol-5-phosphate 4-kinase type 2 gamma)
- RRP1 (ribosomal RNA processing 1)
- BAIAP2L2 (BAR/IMD domain containing adaptor protein 2 like 2)
- LINC00545 (long intergenic non-protein coding RNA 545)
- GNA15 (G protein subunit alpha 15)
- BHMT (betaine--homocysteine S-methyltransferase)
- GMPPB (GDP-mannose pyrophosphorylase B)
- SLC39A4 (solute carrier family 39 member 4)
- CTU2 (cytosolic thiouridylase subunit 2)
- GJD4 (gap junction protein delta 4)
- MCOLN1 (mucolipin TRP cation channel 1)

Low expression (41):
- MAML3 (mastermind like transcriptional coactivator 3)
- RTL9 (retrotransposon Gag like 9)
- ZNF311 (zinc finger protein 311)
- ACTRT1 (actin related protein T1)
- APOBEC3B (apolipoprotein B mRNA editing enzyme catalytic subunit 3B)
- EIF3H (eukaryotic translation initiation factor 3 subunit H)
- PRCD (photoreceptor disc component)
- LGR6 (leucine rich repeat containing G protein-coupled receptor 6)
- DEFB130A (defensin beta 130A)
- ZNF44 (zinc finger protein 44)
- PCDHGC4 (protocadherin gamma subfamily C, 4)
- EOMES (eomesodermin)
- CA12 (carbonic anhydrase 12)
- TTR (transthyretin)
- CD209 (CD209 molecule)
- CEACAM22P (CEA cell adhesion molecule 22, pseudogene)
- IKZF4 (IKAROS family zinc finger 4)
- PAQR7 (progestin and adipoQ receptor family member 7)
- PAPOLB (poly(A) polymerase beta)
- TRIM61 (tripartite motif containing 61)
- AMIGO3 (adhesion molecule with Ig like domain 3)
- GSTCD (glutathione S-transferase C-terminal domain containing)
- FAM13B (family with sequence similarity 13 member B)
- F2RL1 (F2R like trypsin receptor 1)
- NRG2 (neuregulin 2)
- TXLNGY (taxilin gamma Y-linked (pseudogene))
- RIPK1 (receptor interacting serine/threonine kinase 1)
- IFT52 (intraflagellar transport 52)
- NEBL (nebulette)
- TTTY3B (testis expressed transcript, Y-linked 3B)
- ITIH6 (inter-alpha-trypsin inhibitor heavy chain family member 6)
- HCG4B (HLA complex group 4B)
- SLITRK6 (SLIT and NTRK like family member 6)
- CNKSR1 (connector enhancer of kinase suppressor of Ras 1)
- CISH (cytokine inducible SH2 containing protein)
- GKN1 (gastrokine 1)
- CSF2RB (colony stimulating factor 2 receptor subunit beta)
- KRTAP10-7 (keratin associated protein 10-7)
- ZNF138 (zinc finger protein 138)
- WASHC2C (WASH complex subunit 2C)
- PCDHGB7 (protocadherin gamma subfamily B, 7)
